Organism: Macaca mulatta
Source: Gene Ontology annotations
Aspect: biological process
Evidence codes: IBA biological aspect of ancestor; IEA electronic annotation

Genes annotated directly (2):
- ALDH1L1 (aldehyde dehydrogenase 1 family member L1): involved in, IBA; IEA
- ALDH1L2 (aldehyde dehydrogenase 1 family member L2): involved in, IBA; IEA

GO term: 10-formyltetrahydrofolate catabolic process
The chemical reactions and pathways resulting in the breakdown of 10-formyltetrahydrofolate, the formylated derivative of tetrahydrofolate.
Identifier: GO:0009258
Synonyms: 10-formyl-THF catabolic process; 10-formyl-THF catabolism; 10-formyltetrahydrofolate breakdown; 10-formyltetrahydrofolate catabolism; 10-formyltetrahydrofolate degradation
Parent terms: is a 10-formyltetrahydrofolate metabolic process; is a folic acid-containing compound catabolic process; is a dicarboxylic acid catabolic process
